# GMP reductase activity

Organism: Rattus norvegicus
Source: Gene Ontology annotations
Aspect: molecular function
Evidence codes: IEA electronic annotation; ISO sequence orthology

Catalysis of the reaction: IMP + NADP+ + NH4 = GMP + 2 H+ + NADPH.

Genes annotated directly (2):
- Gmpr (guanosine monophosphate reductase): enables, IEA; ISO
- Gmpr2 (guanosine monophosphate reductase 2): enables, IEA; ISO

Identifier: GO:0003920
Parent terms: is a oxidoreductase activity, acting on other nitrogenous compounds as donors, with NAD or NADP as acceptor
